Relations of Homo sapiens SNORA7B in curated interaction databases, through Pathway Commons

SNORA7B interacts with RIGI (BioGRID) [PMID 32513696].